SEPTIN12 (Homo sapiens): relations recorded in curated interaction databases

SEPTIN12 interacts with APP (BioGRID) [PMID 21832049]; CCT2 (BioGRID) [PMID 33961781]; CCT3 (BioGRID) [PMID 33961781]; CCT4 (BioGRID) [PMID 33961781]; CCT5 (BioGRID) [PMID 33961781]; CCT6A (BioGRID) [PMID 33961781]; CCT6B (IntAct/BioGRID) [PMID 26186194, 28514442, 33961781]; CCT7 (BioGRID) [PMID 26186194, 33961781]; HSPA2 (BioGRID) [PMID 33961781]; HSPA8 (BioGRID) [PMID 33961781]; LAMB1 (IntAct) [PMID 25775403]; LINC00839 (BioGRID) [PMID 30631154]; LMNB1 (IntAct) [PMID 25775403]; NDC1 (IntAct) [PMID 25775403]; OBSL1 (IntAct) [PMID 25775403]; PCM1 (IntAct) [PMID 25775403]; PDS5B (IntAct/BioGRID) [PMID 26186194, 28514442, 33961781]; PRM2 (IntAct) [PMID 25775403]; RAP1GDS1 (BioGRID) [PMID 26186194]; RSPH14 (IntAct/BioGRID) [PMID 32296183]; SEPTIN1 (IntAct/BioGRID) [PMID 21516116, 25416956, 31515488, 32296183]; SEPTIN10 (IntAct/BioGRID) [PMID 26186194, 28514442, 33961781]; SEPTIN11 (IntAct/BioGRID) [PMID 26186194, 28514442, 33961781]; SEPTIN2 (IntAct/BioGRID) [PMID 25588830, 26186194, 28514442, 33961781]; SEPTIN3 (IntAct/BioGRID) [PMID 26186194, 28514442, 33961781].
SEPTIN12 interacts with SEPTIN4 (IntAct/BioGRID) [PMID 25588830, 25775403, 26186194, 28514442, 33961781]; SEPTIN5 (IntAct/BioGRID) [PMID 26186194, 28514442, 31515488, 32296183, 32814053, 33961781]; SEPTIN6 (IntAct/BioGRID) [PMID 18047794, 25588830, 25775403, 26186194, 28514442, 33961781]; SEPTIN7 (IntAct/BioGRID) [PMID 25588830, 26186194, 28514442, 31515488, 33961781]; SEPTIN8 (IntAct/BioGRID) [PMID 26186194, 28514442, 33961781]; SPAG4 (IntAct) [PMID 25775403]; TCP1 (BioGRID) [PMID 33961781].